Organism: Rattus norvegicus
Source: Gene Ontology annotations
Aspect: biological process
Evidence codes: IBA biological aspect of ancestor; IDA direct assay; IEA electronic annotation; IMP mutant phenotype; ISO sequence orthology

Genes annotated directly (3):
- Srm: involved in, IDA PMID:12843627; IDA PMID:16931179; IMP PMID:8494549; IBA; 1 more
- Amd1 (adenosylmethionine decarboxylase 1): involved in, IDA PMID:10430362; IMP PMID:10712236; IDA PMID:1415709; IEA; 2 more
- Odc1 (ornithine decarboxylase 1): involved in, IEA; ISO

GO term: spermidine biosynthetic process
The chemical reactions and pathways resulting in the formation of spermidine, N-(3-aminopropyl)-1,4-diaminobutane.
Identifier: GO:0008295
Synonyms: spermidine anabolism; spermidine biosynthesis; spermidine formation; spermidine synthesis
Parent terms: is a polyamine biosynthetic process; is a spermidine metabolic process
